# branched-chain amino acid metabolic process

Organism: Candida dubliniensis CD36
Source: Gene Ontology annotations
Aspect: biological process
Evidence codes: IEA electronic annotation

The chemical reactions and pathways involving amino acids containing a branched carbon skeleton, comprising isoleucine, leucine and valine.

Genes annotated directly (2):
- BAT21 (branched-chain-amino-acid transaminase): acts upstream of or within, IEA
- BAT22 (Bat22p): acts upstream of or within, IEA

Further genes annotated to more specific terms (3):
ILV2 LEU42 ILV3

Identifier: GO:0009081
Synonyms: branched chain family amino acid metabolism
Parent terms: is a amino acid metabolic process; is a carboxylic acid metabolic process
Child terms with annotated genes: L-leucine metabolic process (3); branched-chain amino acid biosynthetic process (4)
